# PMC8489726-pbio.3001394.s016.xlsx-C-ZEB2 Occuppancy Plot-Gene Symbol ZEB2

Organism: Homo sapiens
Source: Enrichr library Rummagene transcription factors
Set type: gene sets mined from supplementary tables of open-access papers
Resource: https://rummagene.com/

Genes (113):
ACVRL1, ADAM19, AHNAK, ALDH1A1, ANPEP, ANXA2, ANXA2P2, ARAP3, ARHGEF17, ATP1B2, BCAM, BCL6, BMF, CA1, CARMIL1, CD2AP, CD52, CD6, CDK14, CDK6, CDR2L, CFH, CIAO2B, CRYAB, CRYBG1,
CTSS, CYP2S1, DKK3, DPEP2, DSG2, DUS2, ECE1, EPCAM, ERMAP, FAM91A1, FCER1A, FCGRT, FCRLA, FGD2, FGFR1, FYB2, GDPD5, GPR137B, GPR35, GPR63, GPRC5C, GRAP2, GSN, HEPACAM2, IFI30,
IL10RA, IL13RA1, IL18R1, IL1B, ITGB7, KDF1, KIAA0930, KMO, KREMEN2, LEAP2, LIFR, LSR, METAP1D, MNDA, MNS1, MS4A2, MYCL, MYCLP1, NCCRP1, NFATC2, NLRP6, OLFM1, P2RY6, PERP, PHF11,
PHLDA2, PLEKHM3, PLXDC1, PPFIA4, PPM1M, PPT1, PRKAG2, PSAP, PTPN7, PYHIN1, RAB11FIP4, RANBP1, RASGRP3, RASSF4, RND3, SCIN, SGK1, SGSM1, SHTN1, SLAMF7, SLC31A2, SLC35F2, SPTA1, ST8SIA6, STRIP2,
SVBP, TGM2, TLR1, TLR9, TMED1, TMEM50B, TRIB2, TRMT2A, UBAC2, UBE2T, UNC93B1, VPS50, ZNF366

Study: PMC8489726
